Hemiplegia
Homo sapiens, Enrichr library Rare Diseases AutoRIF Gene Lists

Set type: genes associated with a disease
Resource: https://amp.pharm.mssm.edu/geneshot/

Genes (113):
- SPR (sepiapterin reductase)
- CASP3 (caspase 3)
- GLA (galactosidase alpha)
- NMS (neuromedin S)
- TNF (tumor necrosis factor)
- ANG (angiogenin)
- ACE (angiotensin I converting enzyme)
- CD4 (CD4 molecule)
- TG (thyroglobulin)
- PTH (parathyroid hormone)
- SRM (spermidine synthase)
- MAK (male germ cell associated kinase)
- CRP (C-reactive protein)
- CA1 (carbonic anhydrase 1)
- HBA1 (hemoglobin subunit alpha 1)
- SLC2A1 (solute carrier family 2 member 1)
- PTS (6-pyruvoyltetrahydropterin synthase)
- LUM (lumican)
- CAST (calpastatin)
- RHD (Rh blood group D antigen)
- APOE (apolipoprotein E)
- C2 (complement C2)
- MSN (moesin)
- ADA (adenosine deaminase)
- SST (somatostatin)
- POLE (DNA polymerase epsilon, catalytic subunit)
- NOTCH3 (notch receptor 3)
- ADM (adrenomedullin)
- AGT (angiotensinogen)
- FAS (Fas cell surface death receptor)
- TRH (thyrotropin releasing hormone)
- MSC (musculin)
- CFP (complement factor properdin)
- CAD (carbamoyl-phosphate synthetase 2, aspartate transcarbamylase, and dihydroorotase)
- NODAL (nodal growth differentiation factor)
- PRKN (parkin RBR E3 ubiquitin protein ligase)
- SRI (sorcin)
- F3 (coagulation factor III, tissue factor)
- CD19 (CD19 molecule)
- C5 (complement C5)
- PALM (paralemmin)
- RADIL (Rap associating with DIL domain)
- EGF (epidermal growth factor)
- GAN (gigaxonin)
- ECD (ecdysoneless cell cycle regulator)
- TLE5 (TLE family member 5, transcriptional modulator)
- MAL (mal, T cell differentiation protein (MAL blood group))
- NF1 (neurofibromin 1)
- GK (glycerol kinase)
- COL4A1 (collagen type IV alpha 1 chain)
- GFAP (glial fibrillary acidic protein)
- PML (PML nuclear body scaffold)
- NUCLEOLIN (nucleolin multifunctional protein)
- F2 (coagulation factor II, thrombin)
- ITCH (itchy E3 ubiquitin protein ligase)
- SMS (spermine synthase)
- HAL (histidine ammonia-lyase)
- BCR (BCR activator of RhoGEF and GTPase)
- PRRT2 (proline rich transmembrane protein 2)
- RAN (RAN, member RAS oncogene family)
- C7 (complement C7)
- NAV1 (neuron navigator 1)
- CHIA (chitinase acidic)
- EDA (ectodysplasin A)
- APC (APC regulator of Wnt signaling pathway)
- GIP (gastric inhibitory polypeptide)
- TES (testin LIM domain protein)
- BAD (BCL2 associated agonist of cell death)
- REN (renin)
- MALL (mal, T cell differentiation protein like)
- AFP (alpha fetoprotein)
- MOS (MOS proto-oncogene, serine/threonine kinase)
- FES (FES proto-oncogene, tyrosine kinase)
- CBS (cystathionine beta-synthase)
- CPM (carboxypeptidase M)
- MTHFR (methylenetetrahydrofolate reductase)
- BDNF (brain derived neurotrophic factor)
- STAM (signal transducing adaptor molecule)
- VIP (vasoactive intestinal peptide)
- POMC (proopiomelanocortin)
- RHO (rhodopsin)
- SLC1A3 (solute carrier family 1 member 3)
- C6 (complement C6)
- KIN (Kin17 DNA and RNA binding protein)
- HP (haptoglobin)
- FH (fumarate hydratase)
- IDE (insulin degrading enzyme)
- HIRA (histone cell cycle regulator)
- STS (steroid sulfatase)
- UBC (ubiquitin C)
- AGA (aspartylglucosaminidase)
- COIL (coilin)
- INHA (inhibin subunit alpha)
- STRAP (serine/threonine kinase receptor associated protein)
- ATR (ATR checkpoint kinase)
- MARCO (macrophage receptor with collagenous structure)
- COL4A2 (collagen type IV alpha 2 chain)
- CA2 (carbonic anhydrase 2)
- PSD (pleckstrin and Sec7 domain containing)
- TTPA (alpha tocopherol transfer protein)
- ATP1A2 (ATPase Na+/K+ transporting subunit alpha 2)
- C3 (complement C3)
- CD5 (CD5 molecule)
- KIT (KIT proto-oncogene, receptor tyrosine kinase)
- KY (kyphoscoliosis peptidase)
- ARC (activity regulated cytoskeleton associated protein)
- CIC (capicua transcriptional repressor)
- SCD (stearoyl-CoA desaturase)
- CIT (citron rho-interacting serine/threonine kinase)
- SCN1A (sodium voltage-gated channel alpha subunit 1)
- CACNA1A (calcium voltage-gated channel subunit alpha1 A)
- PIP (prolactin induced protein)
- ATP1A3 (ATPase Na+/K+ transporting subunit alpha 3)
